Phenotype: normal protein localization to kinetochore
Species: Schizosaccharomyces pombe
Database: PomBase single-locus phenotype annotations
Description: A cell phenotype in which the localization of a protein to the kinetochore of a chromosome is normal (i.e. indistinguishable from wild type).
Identifier: FYPO:0005042
Synonyms: normal protein localisation to kinetochore
Parent terms: is a normal protein localization
Child terms with annotated genes: normal protein localization to kinetochore during vegetative growth (42); normal protein localization to kinetochore during meiosis I (6)

Genes whose perturbation gives this phenotype (4):
- bub1 (protein kinase Bub1): bub1-SATATA (amino_acid_mutation, Not assayed or wild type, microscopy) PMID:24477934; bub1-deltakinase (partial_amino_acid_deletion, Not assayed or wild type, Western blot assay) PMID:12606573; bub1-P* (amino_acid_mutation, Not assayed or wild type, Western blot assay) PMID:12606573
- cut7 (kinesin-5 family plus-end directed microtubule motor, bimC subfamily Cut7): cut7-T1011A (amino_acid_mutation, Not assayed or wild type, microscopy) PMID:26258632
- mad1 (mitotic spindle checkpoint protein Mad1): mad1-EDD/QNN (amino_acid_mutation, Not assayed or wild type, microscopy) PMID:24477934; mad1-deltahelix (partial_amino_acid_deletion, Not assayed or wild type, microscopy) PMID:24477934
- spc7 (outer kinetochore KNL network protein, KNL-1 family member, blinkin, Spc7): spc7-12TA (amino_acid_mutation, Not assayed or wild type, microscopy) PMID:22660415

Further genes annotated to more specific terms (42):
acr1, alm1, alp14, alp5, alp7, ask1, bub3, cdc11, clp1, cnp1, cnp20, cnp3, csi1, cut14, dad2, dam1, dis1, fta1, klp5, klp9, mad2, mad3, mal2, mal3, mde4,
mid1, mis12, mis14, mis16, mis18, mis6, mph1, nda3, ndc80, nuc1, nuf2, nup132, par1, rad21, sim4, spi1, taz1
